Set: PMC4731966-13195 2015 167 MOESM9 ESM.xlsx-GSE46871 Up-Unnamed 3
Species: Homo sapiens
Database: Enrichr library Rummagene signatures
Study: PMC4731966, GSE46871
Set type: gene sets mined from supplementary tables of open-access papers
Resource: https://rummagene.com/

Labelled up (145):
AKAP9 ANKRD11 ARHGAP5 ARHGEF9 ATP2B2 B3GALT1 B3GALT2 BMPR2 CACNB4 CBLN3 CBX5 CCDC59 CERT1 CHD4 CHIC1 CLASP2 CPD CPEB2 CREBBP CSNK2A1 CSNK2A3 CTCF CUL5 DAB2IP DCUN1D1
DCX DDX6 DGKB DNAJB14 DNM3 DNMT3A DZIP3 EID1 ELF2 EPHA4 ETNK1 FBXO32 FLRT2 FUT9 FYTTD1 GABRA6 GATAD2B GBF1 GRIA3 GRK3 GRM5 HERC1 HERC2 HSD17B7 HSPA4L
HYCC2 INPP5F KCNB1 KCNC1 KCND2 KIF5B KLF12 LIN7A LPGAT1 LUC7L LUZP1 MAOA MAP1B MAPRE1 MBP MEGF9 MMP16 MSI2 NFIA NLGN1 NR2C2 NR4A2 NRIP1 NTRK2 PAIP1
PCP2 PCYT1A PDE1A PLCB1 PLXDC2 PPARGC1A PPM1K PPP2R5E PRKG1 PROX1 PRPF40A PTEN RAB22A RAB6B RAP2B RB1CC1 REEP3 RFC1 RHOBTB3 RIF1 RNF168 RO60 ROCK1 RORA RORB
RPH3A RRM2B RUFY2 RUNX1T1 SAMD5 SCN1A SFPQ SH2D5 SLC16A14 SLC17A6 SLC1A2 SLC4A4 SLC5A3 SMAD1 SMARCA2 SMARCA5 SMC1A SMC2 SMC6 SNW1 SP4 SPPL2A SPRED1 SPTBN1 SRPK2
STAU2 SYNE1 TAOK1 TBL1XR1 THOC2 TLCD4 TMOD2 TMOD3 TPR TRPC5 USP1 USP15 USP7 VPS13A WASL WDFY3 WNK1 XRN2 ZBTB7A ZFP91
